# contralateral

Organism: Homo sapiens
Source: Harmonizome dataset GeneRIF Biological Term Annotations
Set type: biological term
Association: gene-biological term associations from literature-supported statements describing functions of genes
Measurement: association by literature curation

Genes (20):
PALB2 GNA11 TG PRG4 NF2 BRAF NTF3 NFKB1 EFNA2 CHEK2 TP53 TWIST1 CENPU GNAQ BRCA1 BOC BRCA2 ATP13A2 CGB3 ATM
